# 17234769-TableS4a

Organism: Homo sapiens
Source: Harmonizome dataset GeneSigDB Published Gene Signatures
Set type: PubMedID
Association: gene-PubMedID associations by PubMedID of publication reporting gene signature
Measurement: association by data aggregation

Genes (30):
KIF2A, NREP, HMGCS1, GALC, MVD, PSMD14, NPR3, HMGCR, MAPRE3, ACLY, HPGD, COL11A1, MSMO1, FDPS, CYFIP2, DLC1, CR1, FGFR4, IGF2BP3, FBN2, MDK, FDFT1, GSDME, PAPSS2, CTNNB1,
DHCR7, INS-IGF2, CD163, GLB1, ELL2

Study: PMID:17234769
Link: http://genesigdb.org/genesigdb/signaturedetail.jsp?signatureId=17234769-TableS4a
